Organism: Drosophila melanogaster
Source: Alliance of Genome Resources curated wild-type expression

Genes expressed here (8):
- ey (eyeless): (adult stage, in situ reporter) PMID:18395827
- Mef2 (Myocyte enhancer factor 2): (adult stage, in situ reporter) PMID:18395827
- neur (neuralized): (adult stage, in situ reporter) PMID:18395827
- NFAT (NFAT nuclear factor): (adult stage, in situ reporter) PMID:18395827
- Optix (optix): (adult stage, in situ reporter) PMID:18395827
- ple (pale): (adult stage, in situ reporter) PMID:18395827
- scb (scab): (adult stage, in situ reporter) PMID:18395827
- Tab2 (TAK1-associated binding protein 2): (adult stage, in situ reporter) PMID:18395827

Structure: adult mushroom body dorsal accessory calyx
A small subregion of the adult mushroom body that protrudes from the anterior-dorsal edge of the calyx into the superior lateral protocerebrum (SLP) (Ito et al., 2014). It contains the terminals of the alpha/beta posterior Kenyon cells (Tanaka et al., 2008; Ito et al., 2014; Aso et al., 2014) and it is not separated from the SLP by a glial sheath (Ito et al., 2014). It receives mainly visual input with little, if any, olfactory or gustatory input (Li et al., 2020).
Identifier: FBbt:00045007
Synonyms: ACA; dACA; dorsal accessory calyx; mushroom body accessory calyx
Parent terms: is a synaptic neuropil subdomain; is a mushroom body neuropil subdivision; part of calyx of adult mushroom body
